CL-406456
Homo sapiens, Probes & Drugs

Targets (9):
- ALDH1A1 (aldehyde dehydrogenase 1 family member A1): biochemical pActivity 4.5
- AMPC: biochemical pActivity 5.55
- CASP1 (caspase 1): biochemical pActivity 5.0
- GAA (alpha glucosidase): biochemical pActivity 5.0
- GLA (galactosidase alpha): biochemical pActivity 5.05
- HPGD (15-hydroxyprostaglandin dehydrogenase): biochemical pActivity 4.6
- HSD17B10 (hydroxysteroid 17-beta dehydrogenase 10): biochemical pActivity 5.15
- KDM4E (lysine demethylase 4E): biochemical pActivity 5.1
- TSHR (thyroid stimulating hormone receptor): biochemical pActivity 5.2
